Transcription factor: BHLHA15 (basic helix-loop-helix family member a15)
Species: Homo sapiens
Database: TFLink, small- and large-scale evidence

Targets (2):
- RAB26 (RAB26, member RAS oncogene family)
- RAB3D (RAB3D, member RAS oncogene family)
